# thiamine binding

Organism: Sus scrofa
Source: Gene Ontology annotations
Aspect: molecular function
Evidence codes: IEA electronic annotation

Binding to thiamine (vitamin B1), a water soluble vitamin present in fresh vegetables and meats, especially liver.

Genes annotated directly (1):
- TPK1 (thiamin pyrophosphokinase 1): enables, IEA

Identifier: GO:0030975
Synonyms: thiamin binding; vitamin B1 binding
Parent terms: is a vitamin binding; is a cation binding; is a alcohol binding; is a heterocyclic compound binding; is a sulfur compound binding
